Organism: Mus musculus
Source: TFLink, small- and large-scale evidence

Targets (232):
1600014C23Rik, Acbd4, Acsbg1, Actn4, Adamts6, Adnp, Agrn, Ahcy, Amt, Ank2, Ankrd6, Anks1b, Apba2, Arf4, Arhgap18, Arid1a, Armc6, Arpc5, Asb1, Atp1b2, Atp2a2, Atpaf2, Atxn7l1, B3galt5, Bahcc1,
Bcl2l12, Blcap, Btf3l4, Cadm1, Cald1, Camk1d, Cbx8, Ccdc13, Ccdc28b, Cdc26, Cdca2, Cdh10, Cdh20, Cdh6, Cdk2ap1, Chi3l1, Clcn3, Clec18a, Cnot12, Cntn1, Coro1b, Cp, Cpeb3, Csde1, Csrnp3,
Dclk1, Diaph1, Dll1, Dlx1, Dnai1, Dnajc14, Drg1, Dthd1, Dusp6, Eef2k, Egln2, Egr2, Ell, Elmo2, Entpd1, Ephb4, Ercc2, Esrra, Etv5, Fam193a, Fam219a, Fbxo47, Fbxw7, Fez1, Fnbp4,
Frmd4b, Fzd8, Gadd45a, Gadd45g, Galt, Garin5a, Gas1, Gid4, Glud1, Gm9996, Gnb1l, Gpr146, Gpr179, Gpr3, Gpr88, Grk4, Gtpbp1, H2bc7, H3-3a, H4c1, Hdac9, Hes6, Hip1, Htr2b, Iars1,
Ice1, Ints6l, Irf3, Itgav, Itgb3bp, Kcnab3, Kctd9, Kdm2b, Kdm4a, Klhl5, Knl1, Lasp1, Lcorl, Lfng, Lgr4, Lrpprc, Lyn, Maf, Magi2, Map4k4, Map7d2, Mepce, Mex3a, Mllt11, Mphosph6,
Mtarc2, Mtcl3, Mxd4, Myo10, Ncald, Ndufs8, Nfia, Nhsl1, Nop14, Nrarp, Nrxn2, Nudcd3, Ogg1, Osbpl7, Otx2, P2ry12, Pank4, Pax2, Pax6, Pcyt1b, Pde4b, Pdzrn4, Per2, Pfn4, Pgk1,
Phf21b, Phlpp1, Pip4k2a, Pipox, Pkd1l1, Pld1, Plppr2, Pou2f1, Prdm10, Prickle2, Prkrip1, Prrc2a, Ptov1, Ptprg, Ptprj, Purb, Pygb, Rabgap1l, Rap1gap, Rapgef4, Rasgrp3, Rbm4b, Rgma, Rgs3, Rnf169,
Rnf2, Rras, Rras2, Sacs, Sall3, Serpinb5, Serpine2, Sertad1, Sh3bgrl, Sh3d19, Shb, Sinhcaf, Slc13a3, Slc25a12, Slc25a18, Slc25a25, Slc38a7, Sntb2, Spag9, Spatc1, Spmip8, Spred1, Stxbp4, Sugp2, Tcf4,
Tef, Tenm4, Tet1, Tet2, Tex14, Tle4, Tmc3, Tmem198b, Tmem229a, Tmem259, Tmem63a, Tmub2, Traf7, Triobp, Trp53rka, Trp53rkb, Tut1, Txndc12, Tyw2, Uba1, Usp22, Vamp1, Vmp1, Wdr43, Wwc2,
Wwtr1, Zbtb20, Zcwpw1, Zfp160, Zfp384, Zfp428, Zmiz2

Transcription factor: Pou3f3 (POU domain, class 3, transcription factor 3)
